tape
Homo sapiens, Harmonizome dataset GeneRIF Biological Term Annotations

Set type: biological term
Association: gene-biological term associations from literature-supported statements describing functions of genes
Measurement: association by literature curation

Genes (10):
CC2D1A, CCL5, CXCL8, EML1, HSP90AA1, HSPA4, IL33, TLR3, TLR4, TNF
